# gga-miR-137-3p

Organism: Gallus gallus
Source: miRDB v6.0
Method: targets predicted by MirTarget, scored from 50 to 100; a score above 80 is most likely real

Predicted targets, score 80 to 90 (138):
ABHD2, ADGRV1, AGAP1, AK5, ALKAL2, ANXA13, ARHGAP42, ARID4B, ATG13, ATP10B, BAZ1A, BBS5, BCR, BNIP2, BTG2L, CABP7, CARF, CCDC39, CCZ1, CD7, CDH20, CDK6, CHIC2, CHPF, CLIC6,
COG5, CRACDL, CREB5, CRYL1, CSRNP1, CYP2U1, DIO2, DPH3P1, DR1, DSP, DTX2, DUSP8, EAF2, EDIL3, ETV1, FAM117B, FAM3C, FGL2, FNDC1, FRMD6, GFPT1, GLP2R, GPCPD1, GPD1L, GSK3A,
GUCY1A2, HMGN2P46, HS3ST1, HSPB3, HTT, INPP5F, INSYN2B, ITGAV, KANK3, KCNB2, KCNK13, KIF3B, LGALS3, LOC101751874, LOC420808, MAPKAPK2, MATN3, METTL9, MSI1, MYZAP, NATD1, NEUROD4, NF1, NFASC, NOTCH2,
NREP, NRG3, NRP1, NXN, NXPE3, OSBP2, OSBPL9, PAICS, PALD1, PALM2AKAP2, PDE5A, PDE7A, PDS5B, PIEZO1, PLXNB2, PPP6R3, PPTC7, PROX1, PRPF38A, PRUNE2, PTPN14, PTPN2, QSER1, RAB11B, RAB28,
RASGRF1, RAVER2, RBM26, RSBN1L, SARNP, SCN1A, SCN2A, SGCE, SH3BP5, SIK2, SIPA1L2, SLC24A3, SLC45A4, SLC6A6, SLC6A9, SLC8A1, SNAPC5, SNRK, ST3GAL3, STAU2, STBD1, SULF1, TADA2B, TBC1D1, TDRD7,
THSD7A, TLCD4, TMEM94, TP53BP2, UBXN2A, UGCG, UGP2, USP37, VIPR1, VPS39, WRAP73, ZC3H6, ZYG11B

Predicted targets, score 90 to 100 (88):
- NBEA (neurobeachin)
- UBN2 (ubinuclein 2)
- TRPC5 (transient receptor potential cation channel subfamily C member 5)
- SHROOM2 (shroom family member 2)
- LMTK2 (lemur tyrosine kinase 2)
- MAPK1IP1L (mitogen-activated protein kinase 1 interacting protein 1-like)
- RPGRIP1L (RPGRIP1 like)
- MSANTD2 (Myb/SANT DNA binding domain containing 2)
- FNBP1L (formin binding protein 1 like)
- SYT1 (synaptotagmin 1)
- ERG (ETS transcription factor ERG)
- MINAR1 (membrane integral NOTCH2 associated receptor 1)
- PHTF2 (putative homeodomain transcription factor 2)
- CMC4 (C-X9-C motif containing 4)
- NABP1 (nucleic acid binding protein 1)
- SIK1 (salt inducible kinase 1)
- CTDSPL (CTD small phosphatase like)
- STK26 (serine/threonine protein kinase 26)
- SYN2 (synapsin II)
- PPM1E (protein phosphatase, Mg2+/Mn2+ dependent 1E)
- KCNK5 (potassium two pore domain channel subfamily K member 5)
- PRDM1 (PR/SET domain 1)
- TMEM55A (transmembrane protein 55A)
- LEF1 (lymphoid enhancer binding factor 1)
- CABLES2 (Cdk5 and Abl enzyme substrate 2)
- STRBP (spermatid perinuclear RNA binding protein)
- AFDN (afadin, adherens junction formation factor)
- MSI2 (musashi RNA binding protein 2)
- GPAM (glycerol-3-phosphate acyltransferase, mitochondrial)
- AvBD4 (avian beta-defensin 4)
- ZCCHC2 (zinc finger CCHC-type containing 2)
- KIF27 (kinesin family member 27)
- KDM5B (lysine demethylase 5B)
- CTTNBP2NL (CTTNBP2 N-terminal like)
- EIF3M (eukaryotic translation initiation factor 3 subunit M)
- PPARGC1A (PPARG coactivator 1 alpha)
- DCP1A (decapping mRNA 1A)
- SCN3A (sodium voltage-gated channel alpha subunit 3)
- BAG4 (BAG cochaperone 4)
- GRIN2A (glutamate ionotropic receptor NMDA type subunit 2A)
- FBXL7 (F-box and leucine rich repeat protein 7)
- RNF150 (ring finger protein 150)
- CUX1 (cut like homeobox 1)
- ERBIN (erbb2 interacting protein)
- YBX3 (Y-box binding protein 3)
- RECK (reversion inducing cysteine rich protein with kazal motifs)
- CDH8 (cadherin 8)
- RFTN1 (raftlin, lipid raft linker 1)
- SHISA1 (shisa like 1)
- MITF (melanocyte inducing transcription factor)
- ZNF516 (zinc finger protein 516)
- SLC1A3 (solute carrier family 1 member 3)
- KLF12 (Kruppel-like factor 12)
- CADPS (calcium dependent secretion activator)
- DEXI (Dexi homolog)
- GPR12 (G protein-coupled receptor 12)
- PRR16 (proline rich 16)
- NCOA2 (nuclear receptor coactivator 2)
- DHFR (dihydrofolate reductase)
- EFR3A (EFR3 homolog A)
- ST3GAL5 (ST3 beta-galactoside alpha-2,3-sialyltransferase 5)
- RAPGEF5 (Rap guanine nucleotide exchange factor 5)
- FMNL2 (formin like 2)
- TOPORS (TOP1 binding arginine/serine rich protein)
- PTGFRN (prostaglandin F2 receptor inhibitor)
- NKIRAS1 (NFKB inhibitor interacting Ras like 1)
- CEP128 (centrosomal protein 128)
- ARFGEF2 (ADP ribosylation factor guanine nucleotide exchange factor 2)
- MAPK10 (mitogen-activated protein kinase 10)
- STK38 (serine/threonine kinase 38)
- SPATA17 (spermatogenesis associated 17)
- STARD9 (StAR related lipid transfer domain containing 9)
- DMRT3 (doublesex and mab-3 related transcription factor 3)
- PPP4R2 (protein phosphatase 4 regulatory subunit 2)
- SLC5A12 (solute carrier family 5 member 12)
- WIF1 (WNT inhibitory factor 1)
- NOVA1 (NOVA alternative splicing regulator 1)
- PI4K2B (phosphatidylinositol 4-kinase type 2 beta)
- JADE2 (jade family PHD finger 2)
- FAM149B1 (family with sequence similarity 149 member B1)
- RBMS3 (RNA binding motif single stranded interacting protein 3)
- PPM1L (protein phosphatase, Mg2+/Mn2+ dependent 1L)
- ARB2A (ARB2 cotranscriptional regulator A)
- RORA (RAR related orphan receptor A)
- SNX25 (sorting nexin 25)
- STC1 (stanniocalcin 1)
- ACTL6A (actin like 6A)
- GAPVD1 (GTPase activating protein and VPS9 domains 1)

Transcript models since retired from RefSeq, score 80 or more (166):
XM_015296172, XM_015283387, XM_015284394, XM_015283450, XM_015296183, XM_015288966, XM_015283442, XM_015283438, XM_421946, XM_015284397, XM_015298911, XM_015295486, XM_015279417, XM_015275613, XM_015298910, XM_015296182, XM_015283447, XM_015283445, XM_015286890, XM_015289010, XM_015286918, XM_004941239, XM_416181, XM_015295482, XM_015292248,
XM_015286180, XM_015300937, XM_015292491, XM_015275926, XM_015280708, XM_015283441, XM_015278639, XM_015283123, XM_015284730, XM_015297599, XM_015296168, XM_015295638, XM_015290986, XM_015279411, XM_015296180, XM_015295632, XM_015298905, XM_015285890, XM_015279429, XM_004949075, XM_015298051, XM_015298054, XM_015289467, XM_015287500, XM_015289410,
XM_015292338, XM_015298909, XM_015298048, XM_015295485, XM_015284399, XM_015295480, XM_015295481, XM_015290985, XM_015290718, XM_015300252, XM_015290629, XM_015298047, XM_015283448, XM_015276136, XM_015285697, XM_015283439, XM_015283443, XM_015278889, XM_015280552, XM_015287696, XM_015286919, XM_015279414, XM_015292971, XM_015275614, XM_015288892,
XM_015283388, XM_015279789, XM_015298907, XM_015296176, XM_015286920, XM_422176, XM_015278687, XM_015298046, XM_015292530, XM_015283382, XM_420631, XM_015286916, XM_015278887, XM_015278509, XM_015300256, XM_015278888, XM_015283449, XM_015278844, XM_015276562, XM_015284396, XM_015278297, XM_015277530, XM_015275402, XM_015298904, XM_004941237,
XM_004941236, XM_015276135, XM_015295479, XM_015283621, XM_015295487, XM_015298045, XM_015296171, XM_015296394, XM_003643977, XM_015296178, XM_004949600, XM_015286917, XM_015295488, XM_004938613, XM_015295634, NM_001012598, XM_015292375, XM_015292374, XM_015286512, XM_015290990, XM_004941238, XM_015283446, XM_015278728, XM_015296170, XM_015277523,
XM_015285083, XM_015296167, XM_015277784, XM_015295478, XM_015279413, XM_015298876, XM_015278895, XM_015277834, XM_015296854, XM_015278775, XM_004949076, XM_004942633, XM_015298912, XM_015277785, XM_015278917, XM_015295639, XM_015296185, XM_015296173, XM_015279415, XM_015284398, XM_015295484, XM_015290991, XM_015288145, XM_015278298, XM_015288398,
XM_015296177, XM_015286513, XM_015298908, XM_015295483, XM_415120, XM_004935478, XM_015292373, XM_015301124, XM_015283444, NM_001030913, XM_015281796, XM_015298053, XM_015285889, XM_015279412, XM_004945538, XM_004938611
